CREB1_ENCODE
Homo sapiens, Enrichr library ENCODE and ChEA Consensus TFs from ChIP-X

Set type: target genes near binding peaks of a transcription factor in ChIP experiments

Genes (2238):
H1-4, PER1, UBE2N, SLC9B1, ESS2, LAP3, EMC3, CEP44, BORCS7-ASMT, LAPTM4A, ARL13B, TOB2, KLHL7, B2M, BRD10, RAB21, LUC7L2, GOLGA5, ELOVL5, PDXP, ATP6V0B, MRPL54, CHKA, TMX2, PPP1R12B,
CYCS, CYSTM1, DCP1A, RPL10, METTL13, PPM1B, RNF138, EIF5A, MED14, ATPAF2, NIF3L1, MAML1, RAB4B-EGLN2, YEATS4, PSMB5, ZER1, TIMM21, RBM15B, DUS3L, PPP4R3A, RPL9, HTATSF1, SEC22A, PHF5A, UBB,
NECAP1, CCDC191, TOB1, RPS3A, CCDC90B, IQCC, RPS6KA5, STX4, TWF1, ARB2A, ILF2, MAP3K11, NBR1, EARS2, CDC5L, ORC5, MIR3199-2, TIPRL, TMEM187, PER2, RBM42, TMEM237, DDX18, ANKRD42, PEX12,
ANKHD1-EIF4EBP3, HIBCH, GAS5, NPHP1, UBE2H, TMTC4, MAP3K7, EOLA2, GART, PPP1R3F, RPL21P28, TOM1L2, SNORA64, ARV1, NKRF, SLC71A1, ESCO2, TUBB2A, NPAT, GUSB, FAM131A, CEP295, UBE4A, MTREX, PTPN11,
CEP57, MAOA, ANAPC2, TBC1D22B, LRSAM1, CLP1, LRRC57, TRIM52, INTS12, MTHFSD, GHITM, GID4, U2AF1L4, DCTN3, ZNF213, MRRF, UBE2V1, UBE2Q1, IFT80, ETV3, POLR2B, GLA, CTDP1, TBC1D23, SCYL3,
LOC100287944, UTP11, SDHAF1, MIR425, PRKCSH, CAPZA1, RPA2, SUPT6H, PABPC1, AKAP8, ENY2, SMARCD2, IWS1, SNORA70, NOA1, DNAJB12, PNO1, ZCCHC9, MDM4, POT1, C18orf32, ODR4, TMEM222, RPL3, RAB8A,
NAPA, LCMT1, SEC24C, CSTF3, SIK2, DRC3, ZNF25, C2CD3, CLPTM1L, RANBP2, GUK1, DNAJC27-AS1, CBX5, ADO, SUCO, PEX10, TXNL1, SIDT2, TPR, BIN3, TMEM39A, SREBF2, UBN2, FMC1, C1D,
SGO1, SNORD55, NFKB2, WSB1, DDX19B, LYST, RAB5IF, SACM1L, DDX21, PSTK, PDCD11, SP1, CAND1, GDE1, SUB1, DHRS1, ZNF180, ACAD9, GGA1, PPIG, MIR3124, RBBP6, BTBD9, PPP2CA, YJU2,
CDK5RAP2, MVK, TRMT5, CMTR1, CDNF, MIR636, JUND, APLP2, ZNF165, RAB5B, VIRMA, CFAP119, NOL10, CRY2, ILRUN, PIGG, CDK11B, RACGAP1, RCHY1, KICS2, LYRM7, VTRNA1-3, TIMM22, STK38L, SPAG4,
NAA40, CALCOCO1, DYNC2LI1, KAT8, MRPL47, XRRA1, PRCC, DDX28, NF2, MIR4645, EIF4B, ZNF417, MED27, CYP51A1, ZNF589, ENTR1, GPCPD1, SNIP1, AEBP2, ATG9A, LDLR, NUP42, C1orf74, MAP1LC3B, RPRD1B,
DACT3, TAF4B, C1orf122, OSER1, TMEM150A, GCDH, CIAO3, CDC26, WDR53, NR1H2, CLN5, SAMD10, NDUFAF3, TSPAN31, TTLL5, USPL1, LOC100506469, PARK7, CHLSN, HSPA4, TPP2, MORF4L1, MAPK8IP3, FBXL9P, TSC2,
TMEM128, CIAO2A, PLEKHH3, WDR74, MAP4K1, LONRF1, DUS2, FANCD2, SNORA6, RPS26, COQ5, MIR9-1, ZNF646, BCKDK, TMUB2, ZC3H3, STX5, CACYBP, SERINC1, USP8, CDK11A, CPSF6, BRCA1, UTP15, ATG13,
BMF, PJA2, MIR638, UBE2T, CAPN10, RAB8B, SPATA2, ACTMAP, CFDP1, RMI1, LETM2, SNORD75, ZCRB1, CEP131, POC1B, NCBP1, GCC1, KMT5C, JOSD2, KATNIP, SDHC, GSK3A, THAP6, ARIH2, FAHD2A,
KIF11, LENG8, LOC100287042, ZNF222, RPL27, CARNMT1, NSMCE1, ARF1, DUSP1, DGUOK, MIR3651, SNRK, MARCHF5, TMEM230, NUP133, LOC100289361, EIF3D, PMF1-BGLAP, FAF1, ECD, GK5, SNRPC, RNH1, MVB12A, VPS37A,
NSMF, LRRC14, C19orf53, GPR153, ID1, NELFA, IFT52, IARS1, ATP5F1D, APOC1, SLC38A2, CINP, RAB1A, GTPBP8, TTC21A, EIF4A1, RPLP2, HOMER1, RLIM, HECA, FCF1, LARP7, DHX29, RPS27, ZNF672,
RNF141, LOC100506083, GDF9, JMY, H4C8, NIT1, XRCC4, GALNT11, ADGRF3, SLC25A3, RFC2, CATSPERD, HNRNPF, KAT7, CXorf38, ZBTB5, AQR, RNF166, TRA2B, MRM3, DLD, MRPL4, UBAC1, ATF6, SNORA24,
COPE, PTRH2, LDAH, POLB, SGTA, SLC30A5, EGR3, IFRD2, ACO2, TRMT44, PCID2, TCF25, NUP153, UBR2, CKAP2L, MSL3, UBE2W, WDR48, SMARCAL1, MIGA1, NHP2, ABITRAM, ATAD2, DDX10, BTRC,
ZBTB11, EIF3K, SLC20A2, WDPCP, CHP1, NSUN6, CLK1, STIL, METTL15, WBP11, UFSP2, EIF3H, BLOC1S5-TXNDC5, PMVK, APOLD1, EGR1, CAAP1, CCN1, TBP, ADPGK, SNAPC5, FASTKD3, MMUT, ENOPH1, TUBGCP6,
MIR3648-1, EDC3, MRPL2, MASTL, TMEM170A, WDR75, RFWD3, NDUFS1, LRRC8A, CCDC174, NAT10, ZNF225, GPBP1, NUP160, MTBP, DNAJA3, RNF40, ERG28, CTH, NOP9, MRPS27, CDC37L1, RPS9, PRP4K, NXF1,
CAMTA2, UBC, ANKHD1, CLCC1, CCDC150, RBM14-RBM4, ACTR1B, THOC6, EPRS1, SLC35A5, CHUK, RAB5C, TPX2, METTL3, WDR43, GANAB, SLC35A4, APOC1P1, ENDOV, RNF41, MIR4727, TTC1, KIF5C, BCL6, HAPSTR1,
CDC45, FBXL20, SEC22B, TBC1D32, MACO1, TOPBP1, SKIC8, RPP14, CCDC159, NOC4L, RPIA, HDAC4, ARF4, ZBTB37, ZNF331, BMS1, TBL3, FDPS, HSPE1-MOB4, GUSBP11, GTF2B, NPHP4, OCEL1, SLC25A33, RNF44,
TOMM40, ZNRD2, NR1D2, RPL13AP5, PAFAH2, ANKRD13C-DT, RAD23A, EDEM3, GATAD2A, IFT172, PSMD5, AREL1, PABPN1, TFIP11, TP53INP2, CENPW, TNKS, TTBK1, LMTK2, IGHMBP2, FBXL18, TMEM167A, UBAP2, EIF3F, DNAJC30,
RBM4B, BRF2, DALRD3, INO80E, ABT1, PAXBP1-AS1, FAM174C, PSME3, ICE2, CBX3, RBM23, LOC644961, ARL6IP6, ATP1A1, CRELD1, ZBTB48, ALDH6A1, AIMP1, RPL23, KIF24, SDF2, DDX51, MIR3153, POLK, MTF1,
UAP1, MYBPC2, KIF15, COQ10B, SLC25A32, MRPL13, ANP32E, CREM, ISY1, PIP4P1, NSUN4, HPS4, MRPS21, POLD2, LRP6, TIMM10B, HBP1, SMIM19, NCK1, UBXN4, FBXO15, BNIP1, CDADC1, ZNF436-AS1, NEU1,
CALM2, ANKRD37, GTF3C1, MIR4522, BNIP3L, KMT2D, PPHLN1, DNTTIP1, SNORD76, PIK3R4, PNPLA6, USP38, ZPR1, NHLRC3, RB1, BIVM, EIF4EBP2, CHMP4B, UNC50, PCNP, DCAF1, SYAP1, SPATA7, CCNT2, ORMDL3,
MED18, KYAT1, SRSF3, USF3, SLC25A16, ZC3H4, POLR3E, LYSMD3, AHI1-DT, MIR1470, ZNF143, ATG4C, TRMO, VPS4B, PARP2, PNN, PRKRIP1, PABIR3, HYOU1, KBTBD6, RFT1, C2orf69, SART3, YME1L1, RRP1B,
ZSCAN22, MR1, CENPL, CDC14B, ZNF628, SARAF, CENPN, HSPA13, JOSD1, ZNF184, ZCCHC8, FIZ1, NRBF2, HAUS7, RRM1, RPLP0, ZNF263, SELENOI, LOC148413, TEX14, NUP98, CENPA, LMBR1L, SZRD1, ISCU,
LOC100288069, LMF2, ANKRD17, HSPD1, ZKSCAN5, WDR26, ERLIN2, UBAP1, EFCAB14, METTL4, ZNF687, INPP5K, PITPNB, CA5BP1, COG5, KCNAB2, DDX25, RCE1, METTL23, CCDC124, CD74, COX8A, MRPS17, HNRNPA0, KIF9,
RNF7, P4HB, POLR3D, PABIR1, LUC7L, XRCC1, ATG7, SPHK2, LOC646626, SKIL, FAM222A, AP1AR, YTHDF3, PMPCA, MED19, SNORD68, SH3GL1, TTF1, ARIH2OS, BMS1P4, STK16, ZC3H7A, SRFBP1, RFC4, PHB2,
ING3, CERT1, MCM6, MIR4453, PTP4A1, HNRNPL, ARMC5, TENT4A, AFG3L1P, DIAPH3, PELP1, TAF11, CCT6A, CASP9, PITPNA, SDE2, GAN, SNORD74, PET100, ALG10B, DTL, SOX12, IRAG1-AS1, SPSB3, LRRC59,
NTMT1, SLC30A9, DNAI3, ZNF394, MTMR4, MED30, ZBED8L, CFAP68, PDHA1, HARBI1, ZNF260, DNAJB6, TAF13, ERH, TTC13, MAPKAPK5, OXSR1, PINX1, DMTF1, ZFPL1, TYK2, GTF2IRD2B, LOC389247, C4orf46, ANAPC15,
IFNGR1, C12orf43, SPAG9, RNASEH1, NEK1, MED20, COX7B, PWWP2A, CXXC1, AATF, TIGD5, MUL1, AMD1, BICD2, MEX3B, TYW2, MIEN1, PPP2R3C, MAGT1, SLC19A1, SNORD15A, TSPYL4, SARS2, MLF1, PHF8,
SRSF2, ATP11B, AP5S1, POLR2K, CREB1, POLR2M, NAF1, TMEM183A, AXDND1, MANF, TRUB1, NOM1, SPRYD4, ASB16-AS1, TICRR, MCM10, BRAF, UFL1, TFCP2, EXO1, AASDH, PACRGL, GCC2, OTUD6B, BLOC1S6,
KLC4, FEM1A, PPP1R15B, ATP9B, MIR212, NDUFV3, DCUN1D3, THOC1, KDM2B, VPS18, CCNL1, PPWD1, ZNF219, CLDND1, HADH, POLA1, NUP155, ELOC, RECQL4, SUGT1, AZIN1, EHD4, ZGRF1, SNRPG, LOC100289511,
NUP188, HIBADH, BABAM1, KHSRP, RPL7L1, RPS2, ZNF140, USP9X, CSTF1, PCBP1-AS1, MFN2, MIR4784, VCPKMT, PRPF6, COQ8B, FYRD1, HMG20A, MMACHC, STXBP3, AKT1S1, NDUFV1, C1orf35, PHOSPHO2-KLHL23, HLA-E, CTU2,
ZNF561, KIF18A, MZF1, SERTAD3, PSMC4, DNAJC27, ISY1-RAB43, NOP14-AS1, BET1L, CTR9, UBR1, COX10, PIK3C3, RANBP6, TOP2B, TLE3, UBALD1, CSTF2T, RALBP1, C11orf68, PHLPP1, CKS2, ITPKC, UBA52, ZNF684,
HEXIM2, ZNF669, CPSF7, RBFA, CHMP2A, ZDHHC7, DYNC1I2, PHF7, EXOC4, PLAA, ZNF367, DNAJC2, PSMB2, SSU72, CCNH, IFT74, RPS6KB2, RIC8A, RNF5P1, MSMO1, FAM234A, RBM14, SLC10A7, ZBTB4, SETD3,
PDE7A, HNRNPH2, MED29, DUS4L, NFKBIB, MMGT1, XRCC2, EXOC6B, FNDC3B, ZNF839, NRDC, MAEA, ZKSCAN1, GTF2A1, ADIPOR2, NEDD1, LTV1, POLR2A, SNX5, TMEM165, SNORD35B, CALCOCO2, TMEM175, TMEM126A, DIABLO,
CFAP263, TOMM6, PPAN, RIC8B, AURKA, WIPI1, FMO4, CLPB, EMC7, SRPRA, UQCRQ, POGZ, CHCHD2, EMC4, MAP3K12, TMEM259, RPL12, C6orf52, DHDDS, PHOSPHO2, ATP6AP2, RRP12, UFD1, ALKBH5, XRN1,
RPS13, H2BC5, LCLAT1, RUVBL1, MRPS30, TRMT61B, RHEB, SP2, SNORA71D, GEMIN8, PAN2, VAMP3, ZNF335, CCT2, PRPF31, SRSF5, SLC36A4, RPL31, MANBAL, EMSY, BCL2L2, ZNF419, RBM8A, MZT2B, RTF2,
WFDC3, ST7L, HNRNPC, LAMTOR5, CCDC9, DHX38, METTL25B, MLH1, PRSS27, ALG10, NCBP2, NUDT18, PSMD3, FLJ30679, CHEK2, ZNF451, EPN1, TCF3, FDXR, FBXO24, USP2, ETF1, AVPI1, FAM149B1, HNRNPK,
CCDC169-SOHLH2, ERMARD, IPPK, CDK2AP2, UQCRFS1, PLEKHA3, GAR1, CLINT1, SIK3, C11orf65, H2AC21, ING4, CCDC15, NDUFA7, PRMT9, SNORD77, LMO4, HNRNPA2B1, MIS12, ZNF77, NOAZFP, UBR4, KNL1, MAPKAPK5-AS1, ZDHHC4,
CD164, DNM2, TRAPPC12, SNORA78, MFSD11, ADAR, ZSWIM7, SNORD59A, APBA3, PRC1, MMAB, MAPK1IP1L, ZC3H18, PITHD1, CMSS1, NTHL1, TSLIG2, RPUSD2, RAB4B, CUL4A, TMEM127, RTTN, STRADB, TRAPPC10, CCDC163,
INPP5A, WDR4, RPPH1, FBXL19-AS1, TPP1, PGAP2, ESR2, SNF8, NFX1, IFT20, PIGA, CTDNEP1, GTF2F2, TM9SF4, GUF1, CTCF, VPS37B, ZNF576, SLC10A3, MIR22HG, MIMS1, ZNF438, LSG1, CWC25, ELP1,
ZNF552, NUMB, RPL22L1, RANBP1, NSMCE2, CYB561D2, TXNL4B, MTFP1, NBEAL1, ARPP19, CFAP20, NIPA2, RPS3, ZNF23, H4C2, BRMS1, FAM76A, MIF4GD, FOXJ3, SPTY2D1, PMF1, ZNF460, TSC1, HSPA14, ZNF548,
MIR4434, RABGEF1, SENP5, MED24, CWF19L1, PCBP2, EXD1, SSBP1, UBQLN1, MTFR2, HCFC1R1, GNL3, ITFG2, MDH1, WARS2, TMEM217, HSD17B12, DNAAF19, FGD6, LOC440600, LIAS, UQCRB, TJAP1, H2AC20, NR4A2,
SLC35B1, CBX8, HSD11B1L, FAM8A1, CNPY3, ZFAND2A, ZNF778, PDE6D, TUT7, DNAJC9, PRPF38A, PARD6A, UBN1, ZNF653, U2SURP, ZNF337, ATP1B3, KLHL28, CCP110, ZNF444, TTLL11, OSBP, FASTKD4, NME6, MED9,
EXT1, CELSR3, AARS2, UBE2S, HIVEP1, SNX16, FBXO8, UPF3B, IDH3G, TMX2-CTNND1, PTOV1, TRAF4, CFAP210, COA5, KLHL15, SNX27, RFX1, ATL2, UBL3, GAK, SS18L2, DNAAF10, MON1B, C8orf33, SCLT1,
LINC00265, ZNF446, NR4A3, NAA80, TMEM208, PAF1, ZBTB21, NAMPT, HMGCR, SF3B2, ZC3H13, ZNF266, BOD1, LEMD3, IRF2BP1, MARCHF6, RPS28, KLC1, NSRP1, SOCS4, WDR18, BRMS1L, USP42, OTULIN, PTRH1,
CARM1, SNORA84, DCAF11, SLC30A1, SCFD2, ASH2L, APMAP, M6PR, DNTTIP2, SYNJ1, ATAD3A, SIRT2, ATXN1L, NOLC1, CCNA2, KIAA1143, LYRM1, E2F3, BCL10, SPACA9, WDTC1, SIAH2, YRDC, KDM6A, RPL5,
PFAS, GOLGA1, POLR1H, DNAJB2, SIK1, TRAF2, STRAP, DERL1, CYB5D2, ZNF547, DOCK4, GTPBP10, CCDC13, ABHD2, ZNF830, CTC1, MIR3913-2, FAM91A1, MIB2, PRPF38B, TRIAP1, SERP1, FOXO3, GARS1, MIR1539,
SP4, RERE, LINC00652, NCAPH, ESCO1, RAP1B, LOC100507564, ZNF721, CCNL2, BAP1, CLTC, EEA1, FICD, H2BC15, MRPL21, PSENEN, TIMM13, AKAP17A, PRORP, ARMCX3, SPCS2, VRK1, MIR3175, UBFD1, TUT1,
ING2, PNKP, G3BP2, SAR1A, RPL8, APTX, EDF1, METTL14, FOXRED1, IBA57, PAPOLA, LINC00235, DYNLT3, TERF2, ZNF571, MRPL49, TMEM9B, CENPQ, MAGOHB, TIMM44, ZNF26, UNC13A, SLC25A37, LONP1, TAPT1,
SDHAF2, FUNDC2, IKBKB, SLC25A53, FOXK2, NOP58, HNRNPDL, FTO, WASHC3, DERL2, CAMLG, LRCH4, OTX1, UBA6, RPL13A, LOC100288842, MRPS33, CSNK1G2, KPTN, SPTLC1, NBR2, CHAF1A, RPL34, KXD1, HSPA5,
PUS3, YJU2B, TRMT2A, RAB5A, DDX42, MON2, FOS, SPAST, CHPF, MIR320A, POP4, RAB28, UQCC6, MNT, CBFA2T2, CENPE, TRAP1, CCAR2, RAB6A, ST13, FBXW7, KLF9, MCM4, NUMA1, COX14,
PFDN2, SNORA21, SLC25A36, SF3B6, DDX23, H3-3B, CDC37, ATP5MC1, PKN2, BTAF1, CCT6B, RPL21, GTF3C2, MIR3913-1, TUFM, TBC1D22A, TAX1BP1, SNORD42B, BACC1, ATP6V1G2, FBXW9, ABCE1, COX18, SIVA1, PRPF40A,
BLOC1S3, DEPDC1B, MZT2A, TMEM170B, PRRC2C, AP2B1, CBX3P2, SHCBP1, UBE2V2, CALU, CCDC28A, SRA1, SEC23B, H2AZ2, TBC1D10B, LSM10, GTPBP4, RPN1, E4F1, DCTN4, CNOT1, YTHDC2, TNFAIP1, API5, FOSB,
TOR1AIP1, SMARCAD1, GSTCD, SEC31A, MIR3184, ZFYVE1, NAT14, TMF1, ZFC3H1, CHMP1B, HSPE1, GPS2, SECISBP2, BCL2L13, ODAD3, RNMT, ISL2, TEDC1, SSR4, HCFC1, TFRC, SLC35E1, ZBTB35, ZNF76, MEX3C,
FAM76B, HAT1, TECPR2, GBF1, PSMB4, ALS2, MRPS28, SGF29, BTG1, OSBPL8, PMS2P4, SLC39A9, ZNF268, BORCS7, MRPS14, HES1, CDCA8, ORC1, CCDC169, APBB3, RPL18, NUS1, RNPS1, HERPUD2, PICK1,
PSMD7, RPS29, NUDCD1, HEMK1, MBIP, CDC23, ENSA, SMDT1, ZNF524, SIKE1, MIR4442, FAM220A, RING1, USP48, NDUFA10, SF1, ATG5, MAP2K1, SNHG8, ICE1, HDAC6, SMU1, SCLY, CPEB3, TEAD1,
CRLS1, GTF2H3, MIR191, LARS1, PEX1, GLYR1, PIGU, METTL25, GLB1L, CYP46A1, DDX5, RNU11, ATG4A, MICOS13, CEBPZ, WBP1L, BDP1, DDX19A, SNORD105, SF3B5, METTL1, KDM5A, YWHAQ, POC1A, PSMB6,
C12orf60, OS9, HMBS, RFC3, DUSP5, PEAK1, PRMT1, ERF, ATG2B, MIR4665, BET1, SLC35F5, C9orf72, DUSP3, NDUFB6, NDUFS5, GPALPP1, KAT5, CREB3L2, PSMB1, LOC100294362, ARIH1, TMEM231, SPATA24, TMEM198,
SMCHD1, MALSU1, CREB3, SCG3, FTSJ1, KPNA2, COLGALT1, TXNL4A, UNK, USP5, IDI1, STAMBP, MYL6, TSG101, EIF1, DRC9, ATM, TSPYL2, TSC22D2, ZNF146, OXNAD1, ERI3, REL, RAD18, DOLK,
CDCA3, ALKBH2, SNU13, RNF187, OPA3, ZRANB3, LOC150776, LOC100507462, CAPN15, NAP1L5, TIMMDC1, JMJD6, CCPG1, DUSP8, SHOC2, GRWD1, MDP1, COPS7A, HSPH1, SHARPIN, PEF1, ZZEF1, SNRPA, TCTN3, PDE4A,
PAK1, YIPF6, AIRIM, DRAP1, RABAC1, KLHL12, ANKRD13C, SESN1, BRCA2, FBXO31, RPL24, ISG20L2, H2BC21, CD55, PPP6C, STK11IP, AK8, LOC645513, PATL1, RPS5, ACD, RAB11B, OGDH, ZNF449, USP14,
SRRM2, SLC35B4, TMEM179B, AP1G1, MRPL50, ATP5MK, SAT1, NDUFB5, ARFIP2, XRCC6, SEC13, INTS7, TRAPPC2B, ZNF34, SCAF11, EIF3A, RFC1, AP3S1, MAPRE1, ZCCHC7, DRC8, RABL3, AIG1, TIMM50, C4orf33,
NPM3, CIAO1, H3C2, LTN1, ZFYVE28, DNAJA2, CENPK, RNF139, RPF2, TAF10, MTURN, RPRD2, RPSA, LMBR1, SH3BP5L, PGBD4, OSBPL11, TRIP11, KIF14, PPP2R5A, BYSL, KAT6B, RBKS, HAUS5, PSKH1,
ZDHHC3, SRP19, RNFT2, PPP4R3B, YPEL5, VMP1, ATP6V0C, RTRAF, TRMT10C, BUD23, TRNT1, CHMP4A, RLF, WIZ, RBM18, GALNT4, RANGAP1, RMDN3, MIR4479, SFPQ, FBXW2, RALGAPA1, SLC39A13, WDR89, EIF2AK3,
UVSSA, IRGQ, BDNF-AS, EFTUD2, FKBP15, DCAF13, ADPRS, SLC25A28, OIP5-AS1, GLOD4, NFKBID, GMPPB, ISCA1, PBRM1, TNFAIP8, CDCA5, CRK, SELENOK, MARK3, TBCCD1, MIR1181, EPB41, EIF1AX, ZNF10, C22orf46P,
TARBP2, PPP2R3B, ANKRD11, NR6A1, WDR1, RPL23A, GTPBP2, PUM3, UBE2M, PRPSAP2, ZNF543, WAPL, ACOX3, ZFAND6, HAUS2, EEF2, CPEB2, LDHA, RRP1, BLOC1S5, POLR1F, PEMT, MAGOH, NSMCE3, NUP205,
CYTH2, ZBTB40, NDOR1, ANKZF1, CALM3, RNF20, XPO4, LRIF1, NUP35, MAPK6, CIDECP1, TSSC4, PHF20, LMLN, PURB, TOR1B, HNRNPA3, FAU, MIR3188, COPS8, AHSA1, FKBP2, SLC25A19, TTC28-AS1, RAB40B,
PPP1R12C, SF3A1, USP36, U2AF1, PSMD8, MAP3K10, EVI5L, AHCYL1, MECR, EXOSC7, PAK1IP1, VIPAS39, THAP4, NUBP2, PTPN23, ATG16L1, PROSER1, ZNF593, EIF2S3, MIR3199-1, KDM4C, LOC100507217, QTRT2, ZNF565, NDC80,
THAP9, TBC1D25, SLC38A6, THUMPD1, TBCK, EXOSC9, EGR4, GABARAPL1, LEKR1, PRPF4, TRMT10A, NFXL1, SNORD46, FDXACB1, RPGRIP1L, FBXO28, BCAS2, RPS7, ARG2, POC1B-GALNT4, MIR3687-1, KCTD20, BCL2L2-PABPN1, WHRN, VMA12,
SEC16A, ADIPOR1, HMGCS1, SPRING1, ACOT9, GPR108, DYNLT2, ABCF2, HPS6, PCNA-AS1, DARS2, PSMD10, ZCCHC2, PSPH, RBSN, SENP2, XPC, RFX5, VEZT, TSTD2, TTK, VPS35L, VCP, HNRNPUL1, FAM177A1,
ZNF410, FAM53C, RBM22, YIF1A, ATRIP, RPL13, IDH3B, GEMIN6, STARD3NL, FRAT1, SSR3, CCDC59, LENG9, ATG3, TLN1, ZMYND19, H4C5, MIR4738, ILF3, SNHG9, RUNDC3A, PPARD, BABAM2, ZNF133, ZNHIT2,
MRPL55, SCAF1, SRRM1, BPGM, CCDC47, LIN54, TRIM28, HES4, LIN7C, FAM174A, CCNI, STAG3L4, DTYMK, SENP3, PTCD2, HIRIP3, SMNDC1, GOLPH3, HNRNPA1P10, MAP4, CBR4, FKBPL, DLEU2, R3HCC1L, ZNF527,
HINT3, SOCS7, PLPBP, SRRD, TRMT61A, TBC1D15, ZSCAN21, XPNPEP3, EIPR1, WDR33, SRF, LRTOMT, PLEKHB1, PFDN1, HOXC10, DHX40, H2AC15, KHDC4, TTI1, HPS5, ZNF384, MTG2, EPM2AIP1, SLC75A1, PKIB,
EIF2B1, PSMB8, MRPL18, ANKRA2, GLTPD2, ABHD17A, ELP5, TMED2, GALE, PRMT3, TOGARAM1, MRPS12, SLC31A1, BBS7, ELP3, UMPS, FOSL1, ATP5F1B, DESI1, ERCC5, PACRG, SENP3-EIF4A1, PKNOX1, C9orf163, PCF11,
C5orf15, WEE1, HNRNPA1, MORF4L2, ZNF436, LOXL3, NARS1, CCDC25, ADNP2, UBE2I, RAB2B, CCDC77, CFAP410, UTP14A, ZNF304, GRK6, MSI2, ATG12, LOC644656, MTRR, CEP95, CCDC86, FBXO34, PPP1R35, MIR3661,
EEF1AKMT3, AFTPH, N4BP1, NGDN, HSF2BP, NASP, BTN2A3P, AP5Z1, TMEM205, HYAL3, TOX4, USP20, GATC, SON, C9orf78, RPL41, POGLUT2, NUFIP1, ZC3H10, MGME1, LOC441242, LANCL2, CDC42, LOC100270804, TFPT,
BIRC2, XPNPEP1, B3GALNT2, ARL1, CLASP2, FKBP7, TMEM203, PEX11G, STT3A, LOC100379224, GORASP1, LOC100131691, RNF26, ZNF2, TLE4, TMEM147, MAD2L1BP, TAF2, PPIL4, PPIL3, ZNF189, GTF2E1, PIKFYVE, AOPEP, MTTP,
HSCB, ZNF277, ESYT2, H2AC4, DENND4A, ELL2, PXT1, EMD, NUDT2, CWC22, MIR4453HG, TXN2, PHF20L1, DXO, USP16, RHBDD1, CEP83, ARL5B, NCAPH2, H2BC4, DAPK3, KIF2C, TBC1D17, ANKS1A, ANKRD54,
DCTN2, MCTS1, MYSM1, KIF1B, SMPD4, PRKDC, NUBPL, CCDC61, ATG4B, DDX49, MIR4757, RBM48, SRSF11, VTRNA1-1, CCDC157, LIN52, DPH3, HSP90AB1, PTGES3, BTN2A2, LONP2, C1orf159, PPME1, ZNF426, AURKAIP1,
ANAPC10, LRRC40, HMGB1, AKIRIN1, LAS1L, ATXN2L, AGPAT1, DNAJC9-AS1, SLC9A1, FBXL19, TTC16, SAP30BP, OTUD5, UXT, SRSF6, ETFDH, RAB34, MRPS15, PLEKHB2, STEEP1, EIF2A, CENPBD1P, ZSWIM6, RNF168, CEP57L1,
CCT4, YTHDC1, NRAS, GTPBP1, TRA2A, MPV17L2, IMPDH2, MATCAP1, R3HDM1, PCNX3, FBXO45, ZNF487, ADNP, DDX27, TRAK2, LAMTOR3, PCBP1, TPD52L2, EEF1B2, ZNF749, ZNF138, STAT3, SMC4, EXOSC4, ZNF614,
MYNN, WDR81, STX18, ABCB8, RECQL5, TROAP, NUDT15, WASHC5, DNAJB11, RPS11, PPP1R15A, ALG13, RPS8, CCNK, PRKN, KLHDC4, MIR4754, SETX, PPP4C, INIP, NDUFB2, EMG1, IPO11, ZNF121, TMEM183BP,
MTMR12, SSNA1, PPAN-P2RY11, C3orf18, MIR658, NPRL2, ULK4, MDN1, LENG1, H2AC6, SNRPB2, TCP1, PWP1, PNRC1, MED6, PSEN1, DYRK1A, ZNF668, GGCX, DDX50, PNPLA4, ERGIC2, DAZAP2, TRAPPC6A, SNORD43,
MAF1, UCHL5, RO60, THRAP3, HNRNPD, TTC19, TPT1, FLJ21408, PRKAG1, BOD1L1, TRAIP, RIMOC1, C11orf58, MIR423, FASTKD1, SERINC3, MIR132, C16orf46, CNOT7, ZNF805, XAB2, TOR1AIP2, THAP2, COQ7, ARF6,
ENTPD6, HAX1, ZNF79, RBM15, GPKOW, GTF2H1, EEF1A1, KLHL18, USP11, BBIP1, CCNT1, NDUFAF7, FAM135A, DHX36, PDCD7, MRPL12, FZR1, RNASEH2A, POLDIP2, RAD51C, CMC2, TSFM, COPZ1, DHX33, CLCN3,
ELK4, ZNF200, SEPTIN7P2, AHI1, SUPV3L1, HCG18, WDHD1, EEF1D, LSM3, ADAT1, NFKBIL1, SMARCA5, SLC35A2
